Organism: Mus musculus (genes given as human orthologs)
Source: Harmonizome dataset MPO Gene-Phenotype Associations
Set type: phenotype
Association: gene-phenotype associations from phenotyping studies of knockout mice
Measurement: association by various assays depending on phenotype

Genes (21):
- AIFM1 (apoptosis inducing factor mitochondria associated 1)
- ATMIN (ATM interactor)
- CC2D1A (coiled-coil and C2 domain containing 1A)
- CP (ceruloplasmin)
- CRYBB2 (crystallin beta B2)
- GCLM (glutamate-cysteine ligase modifier subunit)
- GPX1 (glutathione peroxidase 1)
- GPX7 (glutathione peroxidase 7)
- MAPKAP1 (MAPK associated protein 1)
- MIR144 (microRNA 144)
- MIR451A (microRNA 451a)
- NFE2L2 (NFE2 like bZIP transcription factor 2)
- PRDX1 (peroxiredoxin 1)
- PRDX2 (peroxiredoxin 2)
- RIT1 (Ras like without CAAX 1)
- SESN2 (sestrin 2)
- SIRT7 (sirtuin 7)
- SLC1A1 (solute carrier family 1 member 1)
- SLC1A3 (solute carrier family 1 member 3)
- STC2 (stanniocalcin 2)
- VASN (vasorin)

Set: increased cellular sensitivity to hydrogen peroxide
greater incidence of cell death following exposure to hydrogen peroxide (Mammalian Phenotype Ontology, MP_0008406)
Link: http://www.informatics.jax.org/searches/Phat.cgi?id=MP:0008406
